Organism: Homo sapiens
Source: Enrichr library Cancer Cell Line Encyclopedia
Set type: genes highly expressed in a cancer cell line relative to other lines
Resource: https://portals.broadinstitute.org/ccle/home

Genes (176):
GRIK4, LOC401052, FLJ45983, GREB1, LIN28A, RAB18, SLC24A3, LOC100507531, DEGS2, CYP4X1, TYRP1, SPINK13, SPDEF, KCTD6, DSCAML1, ELF5, GNMT, BNIPL, CFAP206, FMN1, SLITRK4, ELAPOR1, CALCR, CSAD, RABEP1,
HOTAIR, ZBTB42, LOC100506659, CKMT2, CYP4Z2P, LOC100128098, CPAMD8, RTP1, GRPR, SERPINA6, SRGAP3, TMEM25, PGR, MYORG, TTC39A, PIP, PPM1J, LOC100129620, ACOT6, ACAD10, ANXA9, LOC100506791, ODAD3, FLJ37201, LOC100506418,
MPP7, SOD3, SLC9A2, C8orf34, PTGER3, HID1, TGFB3, ALDH6A1, PCP4L1, ELOVL3, ERBB4, KCNK2, MGP, LOC100506368, LOC100506267, LRRC46, LOC100505666, LYRM9, ZNF552, DSCAM-AS1, MYRFL, LRSAM1, AMZ1, ODZ3, LOC100131138,
GATA3, MED13L, ABCC12, TNK2, LOC100506497, PTGR2, RLN2, TRIL, CLCA3P, GRIK1-AS2, DHTKD1, PGCKA1, PCDHA3, LCA5L, LOC100132735, AGR3, ARHGEF38, SFXN2, FLT4, CLIC6, CXCL12, OAZ3, CREB3L4, TRPS1, ABCC13,
TRAPPC4, DRC12, TMPRSS13, DNALI1, LOC100507077, HFE, ABCC6, LOC100505547, PLEKHH3, MAP6D1, LRRN3, ABCA12, EFHD1, WDR53, LOC100505942, GASK1A, RANBP3L, CARD14, MINDY1, DLG2, SCUBE2, GGT6, ZNF778, SLC25A41, GK5,
ESR1, TRPV6, LOC100652860, LOC100130502, PBLD, PRLR, PIH1D2, PCDHB17P, SOWAHA, PPP4R4, APOD, RBSN, PCDHGA1, GHR, C5AR2, BFSP2, TDRD5, OLFML3, ACOT4, ABCC11, KLF8, CCDC170, ZNF233, OTOR, TP53I3,
PXMP4, FKBP4, REEP6, CRISP3, CCDC125, PCDHB8, ABHD1, LINC00173, ACER1, RERG, LDHD, SRARP, RHPN1-AS1, NCAM2, BCAR4, LOC100505683, FYB2, ERI2, KAZALD1, IGSF5, IL17RC, LOC219347, TMEM175, DNAJC28, LOC100506428,
LOC100128511

Gene set: T47D BREAST
